Relations of Homo sapiens CDCP1 in MSigDB transcription factor motif sets, through Pathway Commons

CDCP1 has its expression controlled by ETS2; MTF1; SP1; TCF3.